hyperekplexia 3
Xenopus laevis, Alliance of Genome Resources disease annotations

A hyperekplexia that has material basis in homozygous or compound heterozygous mutation in the SLC6A5 gene on chromosome 11p15.

Identifier: DOID:0060698
Synonyms: HKPX3; SLC6A5-related condition
Parent terms: is a autosomal dominant disease; is a autosomal recessive disease; is a hyperekplexia
Evidence codes: IEA electronic annotation

Associated genes (2):
- slc6a5.S (solute carrier family 6 member 5 S homeolog): implicated via orthology, IEA based on SLC6A5 (Hsa)
- slc6a5.L (solute carrier family 6 member 5 L homeolog): implicated via orthology, IEA based on SLC6A5 (Hsa)
